# subtelomeric heterochromatin formation

Organism: Candida tropicalis MYA-3404
Source: Gene Ontology annotations
Aspect: biological process
Evidence codes: IEA electronic annotation

The compaction of chromatin into heterochromatin at the subtelomeric region.

Genes annotated directly: acts upstream of or within, IEA (5):
CAS1 CTRG_04534 HST1 ORC1 YKU80

Identifier: GO:0031509
Synonyms: chromatin silencing at telomere; heterochromatic silencing at telomere; subtelomeric heterochromatin assembly; subtelomeric silencing; telomere chromatin silencing; Telomere Position Effect
Parent terms: is a constitutive heterochromatin formation
